EGANELISIB
Homo sapiens, DGIdb

Targets (4):
- PIK3CA (phosphatidylinositol-4,5-bisphosphate 3-kinase catalytic subunit alpha): inhibitor; GuideToPharmacology
- PIK3CB (phosphatidylinositol-4,5-bisphosphate 3-kinase catalytic subunit beta): inhibitor; GuideToPharmacology
- PIK3CD (phosphatidylinositol-4,5-bisphosphate 3-kinase catalytic subunit delta): inhibitor; GuideToPharmacology
- PIK3CG (phosphatidylinositol-4,5-bisphosphate 3-kinase catalytic subunit gamma): inhibitor; ChEMBL, GuideToPharmacology, TTD
